Gene list: Metaphyseal chondrodysplasia, Schmid type ORPHA:174
Species: Homo sapiens
Database: Enrichr library Orphanet Augmented 2021
Set type: genes associated with a disease
Resource: http://www.orphadata.org/

Genes (101):
- BIRC6 (baculoviral IAP repeat containing 6)
- RAD17P2 (RAD17 pseudogene 2)
- KANSL1L (KAT8 regulatory NSL complex subunit 1 like)
- AC019070
- BMP2KL (BMP2 inducible kinase like (pseudogene))
- DDX18P5 (DEAD-box helicase 18 pseudogene 5)
- SMARCE1P1 (SMARCE1 pseudogene 1)
- TAS2R46 (taste 2 receptor member 46)
- PHC3 (polyhomeotic homolog 3)
- ZNF75BP (zinc finger protein 75B, pseudogene)
- RLIMP1 (ring finger protein, LIM domain interacting pseudogene 1)
- BRD7P4 (bromodomain containing 7 pseudogene 4)
- CFAP69 (cilia and flagella associated protein 69)
- RAD51AP1P1 (RAD51AP1 pseudogene 1)
- VPS13B (vacuolar protein sorting 13 homolog B)
- ANGPTL1 (angiopoietin like 1)
- SMG1P3 (SMG1 pseudogene 3)
- TBC1D32 (TBC1 domain family member 32)
- TAS2R64P (taste 2 receptor member 64, pseudogene)
- TAS2R30 (taste 2 receptor member 30)
- TAS2R19 (taste 2 receptor member 19)
- SHPRH (SNF2 histone linker PHD RING helicase)
- AC018463
- H1-4 (H1.4 linker histone, cluster member)
- ADAM32 (ADAM metallopeptidase domain 32)
- OGN (osteoglycin)
- OMD (osteomodulin)
- CCDC144BP (coiled-coil domain containing 144B, pseudogene)
- AP004289
- WDPCP (WD repeat containing planar cell polarity effector)
- TAS2R50 (taste 2 receptor member 50)
- KIAA0825 (KIAA0825)
- GPR52 (G protein-coupled receptor 52)
- BRWD1 (bromodomain and WD repeat domain containing 1)
- ABCC9 (ATP binding cassette subfamily C member 9)
- TATDN1P1 (TatD DNase domain containing 1 pseudogene 1)
- ABCA9 (ATP binding cassette subfamily A member 9)
- OFD1P17 (OFD1 pseudogene 17)
- ZNF280D (zinc finger protein 280D)
- NIP7P3 (NIP7 pseudogene 3)
- AP004290
- TAS2R43 (taste 2 receptor member 43)
- ASH1L (ASH1 like histone lysine methyltransferase)
- ADAM20 (ADAM metallopeptidase domain 20)
- SMAD2 (SMAD family member 2)
- TBCK (TBC1 domain containing kinase)
- CHD9 (chromodomain helicase DNA binding protein 9)
- UHRF2P1 (ubiquitin like with PHD and ring finger domains 2 pseudogene 1)
- PDSS1P1 (decaprenyl diphosphate synthase subunit 1 pseudogene 1)
- ANGPTL7 (angiopoietin like 7)
- FBXL4 (F-box and leucine rich repeat protein 4)
- RPAP2 (RNA polymerase II associated protein 2)
- PDE5A (phosphodiesterase 5A)
- CBX5P1 (chromobox 5 pseudogene 1)
- BLTP1 (bridge-like lipid transfer protein family member 1)
- ATM (ATM serine/threonine kinase)
- POU5F1P5 (POU class 5 homeobox 1 pseudogene 5)
- TAS2R63P (taste 2 receptor member 63, pseudogene)
- SHLD2P2 (shieldin complex subunit 2 pseudogene 2)
- KMT2C (lysine methyltransferase 2C)
- MKRN5P (makorin ring finger protein 5, pseudogene)
- ANKRD36 (ankyrin repeat domain 36)
- SPATA31G1 (SPATA31 subfamily G member 1)
- TAS2R13 (taste 2 receptor member 13)
- POU5F2 (POU domain class 5, transcription factor 2)
- VPS13C (vacuolar protein sorting 13 homolog C)
- GJA1P1 (gap junction protein alpha 1 pseudogene 1)
- EYS (EGF-like photoreceptor maintenance factor)
- INTU (inturned planar cell polarity protein)
- AC069063
- TMEM14EP (transmembrane protein 14E, pseudogene)
- TIGD1 (tigger transposable element derived 1)
- H4C5 (H4 clustered histone 5)
- SMG1P1 (SMG1 pseudogene 1)
- MBD5 (methyl-CpG binding domain protein 5)
- ZNF460 (zinc finger protein 460)
- ATP9B (ATPase phospholipid transporting 9B)
- ANKRD36C (ankyrin repeat domain 36C)
- GPR22 (G protein-coupled receptor 22)
- CCDC144A (coiled-coil domain containing 144A)
- AP000769
- DDX18P1 (DEAD-box helicase 18 pseudogene 1)
- ANKRD36BP2 (ankyrin repeat domain 36B pseudogene 2)
- SUMO2P8 (SUMO2 pseudogene 8)
- TAS2R31 (taste 2 receptor member 31)
- TAS2R18P (taste 2 receptor member 18, pseudogene)
- AC003989
- PIGFP2 (phosphatidylinositol glycan anchor biosynthesis class F pseudogene 2)
- CEP350 (centrosomal protein 350)
- KCNJ13 (potassium inwardly rectifying channel subfamily J member 13)
- PPEF2 (protein phosphatase with EF-hand domain 2)
- ASPN (asporin)
- MYO9A (myosin IXA)
- COL10A1 (collagen type X alpha 1 chain)
- HNRNPRP1 (heterogeneous nuclear ribonucleoprotein R pseudogene 1)
- USP34 (ubiquitin specific peptidase 34)
- ZNF471 (zinc finger protein 471)
- POLHP1 (DNA polymerase eta pseudogene 1)
- FAM228B (family with sequence similarity 228 member B)
- TAF9BP1 (TATA-box binding protein associated factor 9b pseudogene 1)
- NANOGP5 (Nanog homeobox pseudogene 5)
